Set: ASH2L
Species: Homo sapiens
Database: Harmonizome dataset NURSA Protein-Protein Interactions
Description: ash2 (absent, small, or homeotic)-like (Drosophila).  (NCBI Entrez Gene Database, 9070)
Link: http://www.ncbi.nlm.nih.gov/gene/9070
Set type: interacting protein
Association: protein-protein associations by co-occurrence of proteins in complexes recovered using IP-MS
Measurement: protein complex by immuno-precipitation followed by mass spectrometry

Genes (11):
- RBBP5 (RB binding protein 5, histone lysine methyltransferase complex subunit)
- KMT2A (lysine methyltransferase 2A)
- MEN1 (menin 1)
- NCOA6 (nuclear receptor coactivator 6)
- PAXIP1 (PAX interacting protein 1)
- CDC27 (cell division cycle 27)
- DPY30 (dpy-30 histone methyltransferase complex regulatory subunit)
- EDC4 (enhancer of mRNA decapping 4)
- DCP1A (decapping mRNA 1A)
- LAMA2 (laminin subunit alpha 2)
- ANAPC2 (anaphase promoting complex subunit 2)
